Meyerozyma guilliermondii ATCC 6260: curated Gene Ontology annotations
Source: UniProt-GOA
Evidence codes: EXP inferred from experiment; ISS sequence or structural similarity

5'-3' DNA helicase activity (molecular function, GO:0043139)
- CHL1 (ATP-dependent DNA helicase CHL1): enables, ISS

ATP hydrolysis activity (molecular function, GO:0016887)
- CHL1: enables, ISS
- SPB4 (ATP-dependent rRNA helicase SPB4): enables, ISS
- ACT1 (Actin): enables, ISS

GTPase activity (molecular function, GO:0003924)
- EFT2 (Elongation factor 2): enables, ISS
- TUF1 (Elongation factor Tu, mitochondrial): enables, ISS

NADH dehydrogenase activity (molecular function, GO:0003954)
- CBR1 (NADH-cytochrome b5 reductase 1): enables, ISS

aminopeptidase activity (molecular function, GO:0004177)
- PGUG_04447 (Leucine aminopeptidase 2-1): enables, ISS
- PGUG_02354 (Leucine aminopeptidase 2-2): enables, ISS

cytochrome-b5 reductase activity, acting on NAD(P)H (molecular function, GO:0004128)
- CBR1: enables, ISS

cytochrome-b5 reductase activity, acting on NADH (molecular function, GO:0090524)
- CBR1: enables, ISS

dol-P-Man:Man(5)GlcNAc(2)-PP-Dol alpha-1,3-mannosyltransferase activity (molecular function, GO:0052925)
- ALG3 (Dol-P-Man:Man(5)GlcNAc(2)-PP-Dol alpha-1,3-mannosyltransferase): enables, ISS

epoxide hydrolase activity (molecular function, GO:0004301)
- PGUG_04447: enables, ISS
- PGUG_02354: enables, ISS

fructan beta-fructosidase activity (molecular function, GO:0051669)
- PGUG_02777 (Extracellular exo-inulinase): enables, EXP PMID:19107534; enables, EXP PMID:17111131

histone methyltransferase activity (molecular function, GO:0042054)
- SET5 (Histone-lysine N-methyltransferase SET5): enables, ISS

iron-sulfur cluster binding (molecular function, GO:0051536)
- NAR1 (Cytosolic Fe-S cluster assembly factor NAR1): enables, ISS

mRNA dihydrouridine synthase activity (molecular function, GO:0106414)
- DUS3 (tRNA-dihydrouridine(47) synthase [NAD(P)(+)]): enables, ISS

nitrilase activity (molecular function, GO:0000257)
- PGUG_04845 (Nitrilase): enables, EXP PMID:23475593

protein-macromolecule adaptor activity (molecular function, GO:0030674)
- YPT35 (Endosomal/vacuolar adapter protein YPT35): enables, ISS

signal peptidase activity (molecular function, GO:0009003)
- SEC11 (Signal peptidase complex catalytic subunit SEC11): enables, ISS

tRNA binding (molecular function, GO:0000049)
- NCS6 (Cytoplasmic tRNA 2-thiolation protein 1): enables, ISS

translation elongation factor activity (molecular function, GO:0003746)
- TUF1: enables, ISS

zinc ion binding (molecular function, GO:0008270)
- PGUG_04447: enables, ISS
- PGUG_02354: enables, ISS

Golgi membrane (cellular component, GO:0000139)
- ATG9 (Autophagy-related protein 9): located in, ISS

chromosome (cellular component, GO:0005694)
- SET5: located in, ISS

cytoplasm (cellular component, GO:0005737)
- ATG4 (Probable cysteine protease ATG4): located in, ISS
- SFH5 (Phosphatidylinositol transfer protein SFH5): located in, ISS
- SET5: located in, ISS
- IML2 (Inclusion body clearance protein IML2): located in, ISS
- ATG13 (Autophagy-related protein 13): located in, ISS
- DUS3: located in, ISS
- EFT2: located in, ISS
- YAE1 (Protein YAE1): located in, ISS
- PGUG_04447: located in, ISS
- PGUG_02354: located in, ISS

cytoplasmic vesicle membrane (cellular component, GO:0030659)
- ATG9: located in, ISS

cytosol (cellular component, GO:0005829)
- NCS2 (Cytoplasmic tRNA 2-thiolation protein 2): located in, ISS
- NCS6: located in, ISS

endoplasmic reticulum membrane (cellular component, GO:0005789)
- ATG9: located in, ISS
- SFH5: located in, ISS
- ALG3: located in, ISS
- SEC11: located in, ISS

endosome membrane (cellular component, GO:0010008)
- YPT35: located in, ISS

mitochondrial inner membrane (cellular component, GO:0005743)
- RMD9 (RNA-binding protein RMD9, mitochondrial): located in, ISS

mitochondrial matrix (cellular component, GO:0005759)
- TUF1: located in, ISS
- CAF17 (Iron-sulfur cluster assembly factor IBA57 homolog, mitochondrial): located in, ISS
- PGUG_03318 (Succinate dehydrogenase assembly factor 2, mitochondrial): located in, ISS

mitochondrial outer membrane (cellular component, GO:0005741)
- CBR1: located in, ISS

mitochondrion (cellular component, GO:0005739)
- CCM1 (Mitochondrial 15S rRNA processing factor CCM1): located in, ISS
- TUF1: located in, ISS

nucleus (cellular component, GO:0005634)
- ATG4: located in, ISS
- RIX1 (Pre-rRNA-processing protein RIX1): located in, ISS
- RPB1 (DNA-directed RNA polymerase II subunit RPB1): located in, ISS
- SET5: located in, ISS
- IPI3 (Pre-rRNA-processing protein IPI3): located in, ISS
- IML2: located in, ISS
- CHL1: located in, ISS
- DUS3: located in, ISS
- YAE1: located in, ISS
- PGUG_04447: located in, ISS
- IPI1 (Pre-rRNA-processing protein IPI1): located in, ISS
- PGUG_02354: located in, ISS

phagophore assembly site (cellular component, GO:0000407)
- ATG4: located in, ISS
- ATG13: located in, ISS

phagophore assembly site membrane (cellular component, GO:0034045)
- ATG9: located in, ISS
- ATG16 (Autophagy-related protein 16): located in, ISS

proteasome core complex, beta-subunit complex (cellular component, GO:0019774)
- PRO2 (Probable proteasome subunit beta type-4): part of, ISS

vacuolar membrane (cellular component, GO:0005774)
- YPT35: located in, ISS
- PGUG_01389 (Vacuolar membrane protease): located in, ISS

iron-sulfur cluster assembly (biological process, GO:0016226)
- NAR1: involved in, ISS

mitochondrial electron transport, succinate to ubiquinone (biological process, GO:0006121)
- PGUG_03318: involved in, ISS

mitochondrial translation (biological process, GO:0032543)
- TUF1: involved in, ISS

peptide catabolic process (biological process, GO:0043171)
- PGUG_04447: involved in, ISS
- PGUG_02354: involved in, ISS

protein histidyl modification to diphthamide (biological process, GO:0017183)
- CBR1: involved in, ISS

protein localization to membrane (biological process, GO:0072657)
- YPT35: involved in, ISS

protein maturation (biological process, GO:0051604)
- YAE1: involved in, ISS

protein-FAD linkage (biological process, GO:0018293)
- PGUG_03318: involved in, ISS

tRNA thio-modification (biological process, GO:0034227)
- NCS2: involved in, ISS
- NCS6: involved in, ISS

tRNA wobble base 5-methoxycarbonylmethyl-2-thiouridinylation (biological process, GO:0002926)
- CBR1: involved in, ISS

tRNA wobble uridine modification (biological process, GO:0002098)
- NCS2: involved in, ISS
- NCS6: involved in, ISS
